# selenocysteine lyase activity

Organism: Homo sapiens
Source: Gene Ontology annotations
Aspect: molecular function
Evidence codes: IEA electronic annotation; ISS sequence or structural similarity; TAS traceable author statement

Catalysis of the reaction: L-selenocysteine + reduced acceptor = hydrogen selenide + L-alanine + acceptor.

Genes annotated directly (1):
- SCLY (selenocysteine lyase): enables, TAS PMID:10692412; IEA; ISS

Identifier: GO:0009000
Parent terms: is a carbon-sulfur lyase activity
